SLC52A2 (Homo sapiens): relations recorded in curated interaction databases

SLC52A2 interacts with ADRB2 (IntAct/BioGRID) [PMID 24561123, 28298427]; CDC23 (IntAct/BioGRID) [PMID 25416956]; CHRM2 (IntAct/BioGRID) [PMID 28298427]; FAM209A (IntAct/BioGRID) [PMID 32296183]; GHITM (BioGRID) [PMID 33961781]; SPPL2B (IntAct/BioGRID) [PMID 28514442, 33961781]; TOP3B (BioGRID) [PMID 35748872]; TRIM25 (BioGRID) [PMID 29117863]; UPK1A (IntAct/BioGRID) [PMID 28514442].